Organism: Homo sapiens
Source: GenCC gene-disease validity submissions

Genes (1):
- SELENON (selenoprotein N): definitive (autosomal recessive, Ambry Genetics); strong (autosomal recessive, PanelApp Australia) PMID:11528383 PMID:12192640; definitive (autosomal recessive, G2P) PMID:11528383 PMID:12192640

Disease: rigid spine muscular dystrophy 1
Identifier: MONDO:0011271
